Organism: Saccharomyces cerevisiae S288C
Source: Alliance of Genome Resources disease annotations
Evidence codes: IEA electronic annotation

Associated genes (2):
- TSA2 (thioredoxin peroxidase TSA2): implicated via orthology, IEA based on PRDX1 (Hsa)
- TSA1 (thioredoxin peroxidase TSA1): implicated via orthology, IEA based on PRDX1 (Hsa)

Disease: methylmalonic aciduria and homocystinuria type cblC
A methylmalonic acidemia that has material basis in deficiency in synthesis of both AdoCbl and MeCbl (cblC) and is characterized by decreased levels of the coenzymes adenosylcobalamin (AdoCbl) and methylcobalamin (MeCbl), which results in decreased activity of the respective enzymes methylmalonyl-CoA mutase.
Identifier: DOID:0050715
Synonyms: cobalamin C deficiency; COBALAMIN C DISEASE; cobalamin-C methylmalonic acidemia and homocystinuria; MAHCC; methylmalonic acidemia and homocystinuria, cblC type; methylmalonic aciduria and homocystinuria, vitamin B12-responsive
Parent terms: is a vitamin B12 deficiency; is a digenic disease; is a Methylmalonic Aciduria and Homocystinuria
